Gene set: PMC2950652__F2
Species: Homo sapiens
Database: Harmonizome dataset PFOCR Pathway Figure Associations 2024
Description: Pioneer Round of Translation: Features and Functions (Pathway Figure Optical Character Recognition, )
Study: PMC2950652
Link: https://pfocr.wikipathways.org/figures/PMC2950652__F2.html
Set type: pathway
Association: protein-pathway associations extracted from figures in published literature
Measurement: association by literature curation

Genes (7):
- CTIF (cap binding complex dependent translation initiation factor)
- EIF4B (eukaryotic translation initiation factor 4B)
- ELF2 (E74 like ETS transcription factor 2)
- ELF3 (E74 like ETS transcription factor 3)
- MAGOH (mago homolog, exon junction complex subunit)
- PABPC1 (poly(A) binding protein cytoplasmic 1)
- PDCD4 (programmed cell death 4)
